# ATPase binding

Organism: Caenorhabditis elegans
Source: Gene Ontology annotations
Aspect: molecular function
Evidence codes: IBA biological aspect of ancestor; IPI physical interaction

Binding to an ATPase, any enzyme that catalyzes the hydrolysis of ATP.

Genes annotated directly (4):
- air-2 (Aurora/IPL1-related protein kinase 2): enables, IPI with cdc-48.3 PMID:18854144
- rfs-1 (RAD51-like protein 1): enables, IPI with rad-51 PMID:20122407
- helq-1 (Helicase POLQ-like): enables, IPI with rad-51 PMID:20122407
- num-1 (Numb-related protein 1;PID domain-containing protein): enables, IPI with tat-1 PMID:21917090

Genes annotated directly: enables, IBA (5):
vha-7, vha-6, vha-5, clpp-1, unc-32

Identifier: GO:0051117
Parent terms: is a enzyme binding
